regulation of bile acid secretion (GO:0120188)
Homo sapiens, miEAA, GO Annotations indirect mature

microRNAs (1):
hsa-miR-197-3p
